intellectual developmental disorder with speech delay, dysmorphic facies, and t-cell abnormalities
Homo sapiens, GenCC gene-disease validity submissions

Identifier: MONDO:0060763

Genes (1):
- BCL11B (BCL11 transcription factor B): moderate (autosomal dominant, Ambry Genetics); definitive (autosomal dominant, Ambry Genetics); definitive (autosomal dominant, ClinGen) PMID:20538915 PMID:22588081; definitive (autosomal dominant, Illumina) PMID:27959755 PMID:29985992; 3 more
